Set: MP_ABNORMAL_URINARY_SYSTEM_DEVELOPMENT
Species: Mus musculus
Database: MSigDB 2026.2.Mm, Mammalian Phenotype Ontology
Description: any anomaly in the differentiation of the organ system that produces, stores, and eliminates urine
Exact source: MP:0003942

Members (111):
- Adamts18 (ADAM metallopeptidase with thrombospondin type 1 motif 18)
- Agtr2 (angiotensin II receptor, type 2)
- Amer1 (APC membrane recruitment 1)
- Arl3 (ADP-ribosylation factor-like 3)
- Atmin (ATM interactor)
- Axin1 (axin 1)
- Bag6 (BCL2-associated athanogene 6)
- Bcl2 (B cell leukemia/lymphoma 2)
- Bdkrb2 (bradykinin receptor, beta 2)
- Bicc1 (BicC family RNA binding protein 1)
- Bmp4 (bone morphogenetic protein 4)
- Bmp7 (bone morphogenetic protein 7)
- Btbd7 (BTB domain containing 7)
- Cbs (cystathionine beta-synthase)
- Cdh4 (cadherin 4)
- Cdh6 (cadherin 6)
- Cdk13 (cyclin dependent kinase 13)
- Cdkn1c (cyclin dependent kinase inhibitor 1C)
- Cilk1 (ciliogenesis associated kinase 1)
- Cited2 (Cbp/p300-interacting transactivator, with Glu/Asp-rich carboxy-terminal domain, 2)
- Col4a1 (collagen, type IV, alpha 1)
- Ctnnbip1 (catenin beta interacting protein 1)
- Cyp26a1 (cytochrome P450, family 26, subfamily a, polypeptide 1)
- Dchs1 (dachsous cadherin related 1)
- Dlg1 (discs large MAGUK scaffold protein 1)
- Dspp (dentin sialophosphoprotein)
- Emx2 (empty spiracles homeobox 2)
- Eya1 (EYA transcriptional coactivator and phosphatase 1)
- Fat4 (FAT atypical cadherin 4)
- Fgf10 (fibroblast growth factor 10)
- Fgf7 (fibroblast growth factor 7)
- Fgfr2 (fibroblast growth factor receptor 2)
- Fgfrl1 (fibroblast growth factor receptor-like 1)
- Foxc1 (forkhead box C1)
- Foxd1 (forkhead box D1)
- Fras1 (Fraser extracellular matrix complex subunit 1)
- Frem1 (Fras1 related extracellular matrix protein 1)
- Fryl (FRY like transcription coactivator)
- Fstl1 (follistatin-like 1)
- Galc (galactosylceramidase)
- Gata2 (GATA binding protein 2)
- Gata3 (GATA binding protein 3)
- Gdf11 (growth differentiation factor 11)
- Gdnf (glial cell line derived neurotrophic factor)
- Gen1 (GEN1, Holliday junction 5' flap endonuclease)
- Gfra1 (glial cell line derived neurotrophic factor family receptor alpha 1)
- Gnas (GNAS complex locus)
- Gpc3 (glypican 3)
- Greb1l (growth regulation by estrogen in breast cancer-like)
- Grem1 (gremlin 1, DAN family BMP antagonist)
- Grip1 (glutamate receptor interacting protein 1)
- Hoxa13 (homeobox A13)
- Hs2st1 (heparan sulfate 2-O-sulfotransferase 1)
- Igf2bp1 (insulin-like growth factor 2 mRNA binding protein 1)
- Ilk (integrin linked kinase)
- Itga8 (integrin alpha 8)
- Jmjd6 (jumonji domain containing 6)
- Kif26b (kinesin family member 26B)
- Lama5 (laminin, alpha 5)
- Lamc1 (laminin, gamma 1)
- Lgr4 (leucine-rich repeat-containing G protein-coupled receptor 4)
- Lhx1 (LIM homeobox protein 1)
- Lifr (LIF receptor alpha)
- Lrp4 (low density lipoprotein receptor-related protein 4)
- Lzts2 (leucine zipper, putative tumor suppressor 2)
- Mafb (MAF bZIP transcription factor B)
- Mks1 (MKS transition zone complex subunit 1)
- Mmp14 (matrix metallopeptidase 14 (membrane-inserted))
- Mmp17 (matrix metallopeptidase 17)
- Mycn (Mycn proto-oncogene, bHLH transcription factor)
- Nf1 (neurofibromin 1)
- Nmnat2 (nicotinamide nucleotide adenylyltransferase 2)
- Nog (noggin)
- Notch2 (notch 2)
- Notum (notum palmitoleoyl-protein carboxylesterase)
- Npnt (nephronectin)
- Osr1 (odd-skipped related transcription factor 1)
- Parva (parvin, alpha)
- Pax2 (paired box 2)
- Pbx1 (pre B cell leukemia homeobox 1)
- Pdgfra (platelet derived growth factor receptor, alpha polypeptide)
- Pex5 (peroxisomal biogenesis factor 5)
- Plxnb1 (plexin B1)
- Plxnb2 (plexin B2)
- Pou3f3 (POU domain, class 3, transcription factor 3)
- Prickle1 (prickle planar cell polarity protein 1)
- Pskh1 (protein serine kinase H1)
- Ptgs2 (prostaglandin-endoperoxide synthase 2)
- Rdh10 (retinol dehydrogenase 10 (all-trans))
- Ret (ret proto-oncogene)
- Rspo2 (R-spondin 2)
- Sall1 (spalt like transcription factor 1)
- Six1 (sine oculis-related homeobox 1)
- Six2 (sine oculis-related homeobox 2)
- Slc19a1 (solute carrier family 19 (folate transporter), member 1)
- Slc4a5 (solute carrier family 4, sodium bicarbonate cotransporter, member 5)
- Slc7a7 (solute carrier family 7 (cationic amino acid transporter, y+ system), member 7)
- Slit2 (slit guidance ligand 2)
- Spry1 (sprouty RTK signaling antagonist 1)
- Stk36 (serine/threonine kinase 36)
- Tcf21 (transcription factor 21)
- Trps1 (transcriptional repressor GATA binding 1)
- Tshz3 (teashirt zinc finger family member 3)
- Twsg1 (twisted gastrulation BMP signaling modulator 1)
- Vegfa (vascular endothelial growth factor A)
- Wnt11 (WNT family member 11)
- Wnt4 (WNT family member 4)
- Wnt9b (WNT family member 9B)
- Wt1 (WT1 transcription factor)
- Xdh (xanthine dehydrogenase)
- Zmym2 (zinc finger, MYM-type 2)
